# BL3907 (USP28)

Organism: Homo sapiens
Source: Harmonizome dataset NURSA Protein Complexes
Set type: protein complex
Association: protein-protein complex associations by identification of protein in complex recovered using IP-MS
Measurement: protein complex by immuno-precipitation followed by mass spectrometry

Genes (284):
DBT, HNRNPA1, TOP2A, ENO3, ANLN, SPAG17, DDX3Y, TP53BP1, TARDBP, TUBB2A, HEATR1, TOX4, NUP133, DSG1, PARP1, IQGAP1, CFAP206, EEF2, SMC3, NCAPD3, VIM, RFC2, DYNC1H1, HNRNPAB, TAF5L,
DMAP1, DCD, CNOT9, NACA, COPZ1, HSPB1, TPP2, PRDX6, OGDH, HSPD1, SKP1, CFL2, RBM39, MSH2, NUDC, OGFR, NOLC1, FIP1L1, DDX39A, PRDX1, ECT2, INO80E, PDHX, PHGDH, CKAP5,
RUVBL2, PCBP2, MTPN, TUBB, CAND1, DDX46, RANGAP1, RFX5, RCN1, PGK1, RPA2, EIF4H, KIF5C, GCN1, DDX17, HSP90AB1, WIPI2, MOB1A, KIF22, HNRNPH1, DNM2, RGPD8, ELOB, SMC1A, IGFBP3,
SOX9, PSME3, ACTL6A, GBF1, NFIX, RFC3, NUMA1, CDK9, DSP, GMPS, EEF1A2, MDC1, API5, TUBB3, HDAC1, VPS13D, HSPA1L, TRIM28, RFC4, DNAJA1, UBA1, HSPA2, ACTG2, CCAR2, GTF2IRD2B,
PEBP1, SAR1A, CCT3, PLIN3, GTF2I, HSPA8, SOD1, GAPDH, YWHAB, FEN1, RPRD2, CCT6A, PCBP3, CLIC1, PCMTD1, METTL16, PCBP1, HSPA1B, MAT2A, ANXA2, DIAPH3, ITIH6, LAS1L, DLD, NSD3,
SNRPA1, GPI, WAPL, U2AF1, RTN4, QKI, CCT5, YWHAZ, SEPTIN2, SEPTIN9, RAVER1, B3GLCT, HNRNPF, XPO1, ST13, TPR, LDHA, XRCC6, HNRNPK, HDLBP, CNOT1, MSH6, ARPC4, TUBA1C, PIAS4,
HSPA5, RACGAP1, ARHGEF2, GATAD2B, RFC5, SMC4, RBBP7, PCMT1, FHL2, LMNB2, TUBB4B, ATXN10, POLR1A, TRIP13, YWHAG, TPI1, HNRNPU, KPNA4, DOCK8, PUF60, CCT2, POLR2E, EIF4A1, MLH1, KIF23,
TXN, PDS5A, MTA2, RAD50, ENO1, EFTUD2, MAD2L1, SNRPA, FLNA, HRNR, CHD7, EEF1G, NONO, INTS1, ARHGDIA, NAV2, FHL3, MAD1L1, DLAT, NFATC2IP, RFC1, NIBAN2, EEF1A1, SNRPE, NPM1,
FUBP1, CCT8, AHNAK, PPP2CB, HCFC1, CSE1L, TKT, GTF3C5, FASN, PPP1CB, OVOL1, CCT7, RBBP5, MATR3, RUVBL1, PPIA, PCIF1, LMNA, WDR5, DLST, WRNIP1, HNRNPM, PTBP1, TAGLN2, SP1,
RRN3, ELOC, AHSA1, USP28, TRUB1, DDB1, SNRPN, BAG6, TUBB7P, KIFC1, PFN1, DHX15, CCT4, EIF4A2, SUMO2, UBA52, HSPA6, CAPRIN1, ELF1, MKI67, SFPQ, LRGUK, RIF1, HSP90AA1, IFT81,
CTTN, POLDIP3, HNRNPLL, HLTF, ACTG1, DDX19A, PPIB, ABCF3, EIF4A3, VPS72, NDRG1, SMARCA5, NBN, TUBA3E, PFKP, TPX2, SMARCE1, SNRPD3, CHTF18, GTF3C1, DYNLL2, DDX5, NELFB, ATR, LDHB,
TUBB6, KPNA1, DARS1, CTNND1, NELFA, NACC1, TRIM75, DIDO1, KPNB1
